# Oxidation by cytochrome P450

Organism: Homo sapiens
Source: Harmonizome dataset WikiPathways Pathways 2024
Set type: pathway
Association: protein-pathway associations from curated pathways
Measurement: association by literature curation

Genes (63):
- CYB5A (cytochrome b5 type A)
- CYB5B (cytochrome b5 type B)
- CYB5R1 (cytochrome b5 reductase 1)
- CYB5R2 (cytochrome b5 reductase 2)
- CYB5R3 (cytochrome b5 reductase 3)
- CYB5R4 (cytochrome b5 reductase 4)
- CYP11A1 (cytochrome P450 family 11 subfamily A member 1)
- CYP11B1 (cytochrome P450 family 11 subfamily B member 1)
- CYP11B2 (cytochrome P450 family 11 subfamily B member 2)
- CYP17A1 (cytochrome P450 family 17 subfamily A member 1)
- CYP19A1 (cytochrome P450 family 19 subfamily A member 1)
- CYP1A1 (cytochrome P450 family 1 subfamily A member 1)
- CYP1A2 (cytochrome P450 family 1 subfamily A member 2)
- CYP1B1 (cytochrome P450 family 1 subfamily B member 1)
- CYP20A1 (cytochrome P450 family 20 subfamily A member 1)
- CYP24A1 (cytochrome P450 family 24 subfamily A member 1)
- CYP26A1 (cytochrome P450 family 26 subfamily A member 1)
- CYP26B1 (cytochrome P450 family 26 subfamily B member 1)
- CYP26C1 (cytochrome P450 family 26 subfamily C member 1)
- CYP27A1 (cytochrome P450 family 27 subfamily A member 1)
- CYP27B1 (cytochrome P450 family 27 subfamily B member 1)
- CYP27C1 (cytochrome P450 family 27 subfamily C member 1)
- CYP2A13 (cytochrome P450 family 2 subfamily A member 13)
- CYP2A6 (cytochrome P450 family 2 subfamily A member 6)
- CYP2A7 (cytochrome P450 family 2 subfamily A member 7)
- CYP2B6 (cytochrome P450 family 2 subfamily B member 6)
- CYP2C18 (cytochrome P450 family 2 subfamily C member 18)
- CYP2C19 (cytochrome P450 family 2 subfamily C member 19)
- CYP2C8 (cytochrome P450 family 2 subfamily C member 8)
- CYP2C9 (cytochrome P450 family 2 subfamily C member 9)
- CYP2D6 (cytochrome P450 family 2 subfamily D member 6 (gene/pseudogene))
- CYP2E1 (cytochrome P450 family 2 subfamily E member 1)
- CYP2F1 (cytochrome P450 family 2 subfamily F member 1)
- CYP2J2 (cytochrome P450 family 2 subfamily J member 2)
- CYP2R1 (cytochrome P450 family 2 subfamily R member 1)
- CYP2S1 (cytochrome P450 family 2 subfamily S member 1)
- CYP2U1 (cytochrome P450 family 2 subfamily U member 1)
- CYP2W1 (cytochrome P450 family 2 subfamily W member 1)
- CYP39A1 (cytochrome P450 family 39 subfamily A member 1)
- CYP3A4 (cytochrome P450 family 3 subfamily A member 4)
- CYP3A43 (cytochrome P450 family 3 subfamily A member 43)
- CYP3A5 (cytochrome P450 family 3 subfamily A member 5)
- CYP3A7 (cytochrome P450 family 3 subfamily A member 7)
- CYP46A1 (cytochrome P450 family 46 subfamily A member 1)
- CYP4A11 (cytochrome P450 family 4 subfamily A member 11)
- CYP4A22 (cytochrome P450 family 4 subfamily A member 22)
- CYP4B1 (cytochrome P450 family 4 subfamily B member 1)
- CYP4F11 (cytochrome P450 family 4 subfamily F member 11)
- CYP4F12 (cytochrome P450 family 4 subfamily F member 12)
- CYP4F2 (cytochrome P450 family 4 subfamily F member 2)
- CYP4F22 (cytochrome P450 family 4 subfamily F member 22)
- CYP4F3 (cytochrome P450 family 4 subfamily F member 3)
- CYP4F8 (cytochrome P450 family 4 subfamily F member 8)
- CYP4V2 (cytochrome P450 family 4 subfamily V member 2)
- CYP4X1 (cytochrome P450 family 4 subfamily X member 1)
- CYP4Z1 (cytochrome P450 family 4 subfamily Z member 1)
- CYP51A1 (cytochrome P450 family 51 subfamily A member 1)
- CYP7A1 (cytochrome P450 family 7 subfamily A member 1)
- CYP7B1 (cytochrome P450 family 7 subfamily B member 1)
- CYP8B1 (cytochrome P450 family 8 subfamily B member 1)
- IFNAR2-IL10RB (IFNAR2-IL10RB readthrough)
- LOC107987479 (cytochrome P450 2D6)
- POR (cytochrome p450 oxidoreductase)

Link: https://www.wikipathways.org/pathways/WP43.html
